# axonemal microtubule

Organism: Xenopus tropicalis
Source: Gene Ontology annotations
Aspect: cellular component
Evidence codes: IBA biological aspect of ancestor; IEA electronic annotation; ISS sequence or structural similarity

A microtubule in the axoneme of a eukaryotic cilium or flagellum; an axoneme contains nine modified doublet microtubules, which may or may not surround a pair of single microtubules.

Genes annotated directly (4):
- pierce2 (piercer of microtubule wall 2): located in, IEA
- nme7 (NME/NM23 family member 7): located in, IEA | is active in, IBA
- LOC116411510 (UPF0691 protein C9orf116 homolog): located in, IEA
- ift70a (intraflagellar transport 70a): located in, ISS; IEA | is active in, IBA

Genes annotated directly: located in, ISS (4):
cimip2c, cfap20, mns1, cimip2b

Genes annotated directly: is active in, IBA (10):
LOC116410971 cfap210 saxo2 efhc2 enkur cep162 LOC100497718 efhc1 dnaaf8 efhb

Further genes annotated to more specific terms (2):
- spmip8 (sperm microtubule inner protein 8)
- LOC100490937

Identifier: GO:0005879
Parent terms: is a cytoplasmic microtubule; part of axoneme
Child terms with annotated genes: A axonemal microtubule (2)
